GO0006811 ion transport
Homo sapiens, miEAA, miRWalk GO mature

microRNAs (107):
hsa-let-7a-5p, hsa-let-7b-5p, hsa-let-7c-5p, hsa-let-7d-5p, hsa-let-7e-5p, hsa-let-7f-5p, hsa-miR-1-3p, hsa-miR-100-5p, hsa-miR-101-3p, hsa-miR-103a-3p, hsa-miR-106b-3p, hsa-miR-106b-5p, hsa-miR-107, hsa-miR-10a-5p, hsa-miR-122-5p, hsa-miR-1226-3p, hsa-miR-124-3p, hsa-miR-125a-5p, hsa-miR-125b-5p, hsa-miR-126-3p, hsa-miR-1260b, hsa-miR-1270, hsa-miR-128-3p, hsa-miR-1301-3p, hsa-miR-133a-3p,
hsa-miR-148b-3p, hsa-miR-149-5p, hsa-miR-151a-5p, hsa-miR-155-5p, hsa-miR-15b-5p, hsa-miR-16-5p, hsa-miR-17-5p, hsa-miR-181a-5p, hsa-miR-183-5p, hsa-miR-186-5p, hsa-miR-18a-3p, hsa-miR-18a-5p, hsa-miR-192-5p, hsa-miR-193b-3p, hsa-miR-196a-5p, hsa-miR-196b-5p, hsa-miR-197-3p, hsa-miR-19b-3p, hsa-miR-20a-5p, hsa-miR-21-5p, hsa-miR-215-5p, hsa-miR-218-5p, hsa-miR-221-3p, hsa-miR-222-3p, hsa-miR-23a-3p,
hsa-miR-23b-3p, hsa-miR-24-3p, hsa-miR-25-3p, hsa-miR-26b-5p, hsa-miR-27b-3p, hsa-miR-296-3p, hsa-miR-296-5p, hsa-miR-299-3p, hsa-miR-30a-3p, hsa-miR-30a-5p, hsa-miR-30c-2-3p, hsa-miR-31-3p, hsa-miR-3127-5p, hsa-miR-32-5p, hsa-miR-320a-3p, hsa-miR-320d, hsa-miR-324-3p, hsa-miR-324-5p, hsa-miR-328-3p, hsa-miR-331-3p, hsa-miR-335-5p, hsa-miR-340-5p, hsa-miR-342-3p, hsa-miR-34a-5p, hsa-miR-375-3p,
hsa-miR-378a-3p, hsa-miR-421, hsa-miR-423-3p, hsa-miR-423-5p, hsa-miR-455-3p, hsa-miR-484, hsa-miR-500a-5p, hsa-miR-505-5p, hsa-miR-506-3p, hsa-miR-522-3p, hsa-miR-550a-5p, hsa-miR-559, hsa-miR-589-5p, hsa-miR-615-3p, hsa-miR-620, hsa-miR-624-3p, hsa-miR-626, hsa-miR-652-3p, hsa-miR-671-5p, hsa-miR-7-5p, hsa-miR-758-3p, hsa-miR-877-3p, hsa-miR-9-5p, hsa-miR-92a-3p, hsa-miR-92b-3p,
hsa-miR-93-3p, hsa-miR-93-5p, hsa-miR-935, hsa-miR-940, hsa-miR-96-5p, hsa-miR-98-5p, hsa-miR-99a-5p
